androgen biosynthesis
Homo sapiens, Biocyc, Enrichment Map gene sets

Identifier: PWY66-378

Genes (7):
- AKR1C3 (aldo-keto reductase family 1 member C3)
- CYP17A1 (cytochrome P450 family 17 subfamily A member 1)
- HSD17B3 (hydroxysteroid 17-beta dehydrogenase 3)
- HSD3B1 (hydroxy-delta-5-steroid dehydrogenase, 3 beta- and steroid delta-isomerase 1)
- HSD3B2 (hydroxy-delta-5-steroid dehydrogenase, 3 beta- and steroid delta-isomerase 2)
- SRD5A1 (steroid 5 alpha-reductase 1)
- SRD5A2 (steroid 5 alpha-reductase 2)
